Organism: Danio rerio
Source: FishEnrichr library GO Biological Process 2018
Set type: genes annotated to a Gene Ontology biological process

Genes (53):
- aldh1a2 (aldehyde dehydrogenase 1 family, member A2)
- aldh8a1 (aldehyde dehydrogenase 8 family, member A1)
- angptl3 (angiopoietin like 3)
- arf6a (ARF GTPase 6a)
- arf6b (ARF GTPase 6b)
- cdk5r1a (cyclin dependent kinase 5, regulatory subunit 1a (p35))
- celf1 (cugbp, Elav-like family member 1)
- dkk1b (dickkopf WNT signaling pathway inhibitor 1b)
- eif3i (eukaryotic translation initiation factor 3, subunit I)
- enc3 (ectodermal-neural cortex 3)
- epcam (epithelial cell adhesion molecule)
- fads2 (fatty acid desaturase 2)
- fgf10a (fibroblast growth factor 10a)
- fgf10b (fibroblast growth factor 10b)
- fgfr1a (fibroblast growth factor receptor 1a)
- fzd5 (frizzled class receptor 5)
- gata4 (GATA binding protein 4)
- gata5 (GATA binding protein 5)
- gata6 (GATA binding protein 6)
- gmnn (geminin DNA replication inhibitor)
- gpr22a (G protein-coupled receptor 22a)
- grna (granulin a)
- hnf1ba (HNF1 homeobox Ba)
- id2a (inhibitor of DNA binding 2a)
- jag1b (jagged canonical Notch ligand 1b)
- jag2b (jagged canonical Notch ligand 2b)
- kremen1 (kringle containing transmembrane protein 1)
- lrp5 (low density lipoprotein receptor-related protein 5)
- mapk10 (mitogen-activated protein kinase 10)
- mmp23bb (matrix metallopeptidase 23bb)
- mtch2 (mitochondrial carrier homolog 2)
- nav3 (neuron navigator 3)
- nos1 (nitric oxide synthase 1 (neuronal))
- nr5a2 (nuclear receptor subfamily 5, group A, member 2)
- nup62l (nucleoporin 62 like)
- odad3 (outer dynein arm docking complex subunit 3)
- pkd1a (polycystic kidney disease 1a)
- pklr (pyruvate kinase L/R)
- ppp1cb (protein phosphatase 1, catalytic subunit, beta isozyme)
- rab23 (RAB23, member RAS oncogene family)
- raraa (retinoic acid receptor, alpha a)
- rarab (retinoic acid receptor, alpha b)
- rnpc3 (RNA-binding region (RNP1, RRM) containing 3)
- samm50 (SAMM50 sorting and assembly machinery component)
- sec13 (SEC13 homolog, nuclear pore and COPII coat complex component)
- septin6 (septin 6)
- sox32 (SRY-box transcription factor 32)
- supv3l1 (SUV3-like helicase)
- tomm22 (translocase of outer mitochondrial membrane 22 homolog (yeast))
- trib1 (tribbles pseudokinase 1)
- uhrf1 (ubiquitin-like with PHD and ring finger domains 1)
- xbp1 (X-box binding protein 1)
- zeb2b (zinc finger E-box binding homeobox 2b)

Gene list: sec63
